Gene list: C2BBE1
Species: Homo sapiens
Database: Harmonizome dataset Klijn et al., Nat. Biotechnol., 2015 Cell Line Gene Expression Profiles
Description: The C2BBe1 (brush border expressing) cell line was cloned in 1988 from the Caco-2 cell line by limiting dilution. (BRENDA Tissue and Enzyme Source Ontology, BTO_0005156)
Set type: cell line
Association: gene-cell line associations by differential expression of gene across cell lines
Measurement: gene expression by RNA-seq

High expression (828):
SARM1, SLC46A1, ARL15, CLCN5, SLC2A8, AP1S3, SLC7A6, SMAD5-AS1, SLC2A3, FAM131B, YTHDF1, PPM1H, SPHK2, SH3BGRL2, EIF4EBP2, HSDL2, VTN, SMAD5, TFAM, APLP2, ENTPD4, NAALAD2, C2orf72, UPB1, TMEM97,
SLC7A6OS, ARL5B, GREB1L, GLB1, STT3A, FAM151A, CDC14B, NEU1, KPNB1, SCAF11, SKP2, PEDS1-UBE2V1, MPZL1, POLDIP2, MAPRE1, IGF2BP1, TAF4, KAT14, UBE2V1, ARCN1, PHB1, GLYCTK, NLK, IPMK, SLC35B1,
FZD5, PLEKHG6, TM9SF4, RRBP1, ARID3A, CYP1A1, SLC7A7, TPK1, CDK5RAP1, LRRC1, LOC148709, AHCY, CDHR5, DNA2, TNFAIP1, PRMT7, RNF32, VMA12, PTCD1, SUSD1, CRYBG2, NOX1, AQP11, NKPD1, TBC1D4,
SLC23A1, DDX21, PRSS8, MORN3, CABLES2, CENATAC, UBE4A, ACVR1B, BCL2L1, TMEM117, SNF8, PPP2R1B, SLC37A4, ACHE, LGALSL, TSPAN6, ADAMTSL5, MRPL10, SLC23A3, PLAGL2, SC5D, RPRD1B, C3orf52, SLC60A2, STX3,
KALRN, RNF121, CGN, PEX3, CCDC51, SYS1, FBXO2, DNMT3B, LYRM9, PRSS23, MCUR1, SLC39A14, CTNNBL1, MYBL2, MRPL27, LMTK1, MBNL3, SLC38A9, AAMDC, SNHG17, TBC1D12, SMYD2, FAM217B, PKP2, TMPPE,
PIK3C2A, DDX27, NODAL, UBE2D1, HIF1AN, SERPINF2, RCE1, SOAT2, VIL1, LPCAT3, SLC39A5, PRR5, AGMAT, MPZL3, GLUD1, CYP20A1, MIR4723, TOP6BL, MPP7, TRPC4AP, PCSK7, ASXL1, RNF32-DT, GLDC, SNHG11,
GLTPD2, ANKRD40, MCRS1, PCYOX1, COMMD7, USP27X, PLEKHB2, LRRC59, TENT4B, TAGLN, TMEM185B, ADCY10, ARID5B, SLC49A4, FOXRED2, APOE, SNORA71C, TCAF1, AMN, RPN2, HIC2, SPRYD7, ATE1, SLC35F5, DLAT,
ERGIC3, CALM3, SERPINH1, MAGI1, CFAP69, TRAPPC2L, MAIP1, LRFN1, DPM1, SMPD4, PUS7L, GPR161, EPB41L5, LAMA5, LOC100506325, HMGN3-AS1, CEP76, FLJ45513, DHCR7, APOBEC2, VPS26A, STAU1, FRMD4B, OCLN, LOC100294033,
CIDEC, MRS2, GALM, WASHC2A, SLC35B3, MIR4701, POFUT1, RP2, TMEM25, DLX4, MED22, PCYT2, HNF1A, SCRN2, AKAP5, MROH8, DGAT2, SAR1A, DNAJC5, COL2A1, MYO1D, ZPR1, HPDL, FDX1, DNAH12,
GID8, REXO2, TEAD3, MRPL44, AGFG2, ATP7B, WWC2, SPRING1, ADCY6, TMEM245, SLC4A8, TMEM126B, CAB39L, SLC43A2, CNNM3, ECHS1, KSR1, NRBF2, CATSPERZ, CISD1, PPP1R2, CHORDC1, WTIP, KPNA3, KLHL35,
SPATA2, SPATA20, PBLD, NUDT13, AP1G1, RPL23AP64, CPNE1, TAF3, AMACR, SLC67A2, MTG2, SLC35D2, VAPB, TPD52L2, CAMSAP3, PSMA7, SNORD89, ABCC6, DOK4, NPB, PLLP, ANO6, RASGRF2, MIR4641, ADORA2A-AS1,
CSE1L, ALDH18A1, SERINC5, PDP2, BIN1, NME6, PARD6B, PDRG1, IQGAP2, INAVA, RTKN2, ABCA17P, LINC00526, PPT2, ALG8, DOCK9, QPRT, PXMP4, CFAP126, C1QTNF3-AMACR, PNPO, CAMK2G, ZW10, IFT20, CUL5,
CTSV, TNNC1, PDZK1, NFRKB, CDK1, DOLPP1, MRPL11, ATE1OSP, KLB, PPP6R3, TMEM120A, MARVELD3, PARD3B, SPATA25, YWHAB, LCA5, DNAJC22, STARD4, TMEM86B, CDC23, NHEJ1, NADK2, MGAT4A, XKR9, LARP4B,
NEURL2, MYL9, PODXL, PTCD3, IL18BP, PUDP, FOXP4, DTX4, MERTK, TIRAP, PICALM, NOL4L, LOC100506023, GALNT6, ABHD16B, PIGU, LIPT2, ACAA1, STARD10, NECTIN2, PSPC1, SP6, SOCS2, UBR4, IKZF4,
MYRF, DDX19B, JMJD1C-AS1, CYB5B, RPS6KA3, SUCLA2, SURF4, CHDH, EMC8, NDUFS1, DIAPH1, EDC4, DDX46, RALY, ZWINT, DUSP16, ADRM1, WDFY1, DIDO1, CWC15, PPM1B, SEMA4G, PEPD, TUSC2, GXYLT1,
PLB1, SEC24A, FABP3, TIMM8B, SPECC1, APOM, TMBIM6, BORCS7-ASMT, NR6A1, SNAI3-AS1, LOC344967, SMPDL3A, SIK2, EED, MRPS6, ARF3, MAP7D2, MTMR2, H2AX, EIF2B4, TYRO3, HMGN3, RAD51AP1, MIER3, PSAP,
FAM47E, SNORA71A, NDUFC2, ENTPD7, TOMM40L, TUBGCP2, CA13, E2F6, UGP2, SNX11, TMEM170A, NFE2L1, AAR2, RDM1, LOC100506207, DHRS11, PGAP6, CDH1, NFS1, ZMYND8, S100A10, LOC727896, KIN, KITLG, GCNT7,
IL17RE, FGFR4, ALDH5A1, ARFGEF2, ADGRF3, NAA60, NKD1, SLC2A1, SUV39H2, NPC1L1, ZBED3, ME1, FBLN1, DYNLRB1, LCT, E2F8, FZD4, RSAD1, NR1I3, LBX2, PLA2G15, TIMCC, TTLL4, GUCY2C, GRIN2C,
LMAN2, AS3MT, MRGBP, MEST, RHOBTB2, DCP2, LOC100506014, SIK3, MAP3K1, ACOT7, FGFR3, HSPA12B, CEP43, SMYD5, DNASE1, DCPH1, LRRC46, KIF5B, AURKA, UNC5CL, DAB2, ANAPC1, ROR1, POLR2C, RAD9B,
B4GALT4, TMEM150A, XYLB, LINC01963, LOC100507547, CASK, GGCX, REEP6, TULP4, NDUFC2-KCTD14, PPT2-EGFL8, RAB11FIP4, SMARCD1, TTPAL, AAMP, DZANK1, C1D, KMT5B, PRR13, GAB2, CXADR, PALM2AKAP2, FAM222A, POGLUT3, RUFY2,
ALDH7A1, ENDOD1, RAPGEF2, TIMM22, SPON1, CDK7, PLCB1, LINC01134, NEB, CBX1, MIR1914, DFFA, LRRC37A6P, PHETA2, HPX, EME1, UBE2Z, ZNF652, PARG, GCNT2, KAT7, LSM14B, ZGPAT, FAM117A, PCIF1,
MVD, CCT7, SLC4A1AP, PNPT1, SNX19, SIDT2, PLEKHA8P1, RNF149, GMEB2, IFNGR1, PDF, ARFGAP1, ECD, ACTR5, KIFBP, KIF21A, NATD1, PANX1, FAM186B, TENT5B, SNHG33, PITX1, GFPT1, ZCCHC9, FLVCR2,
LOC100507507, SLC11A2, LOC652276, GAN, TMEM177, IDE, AMOT, COG8, CCAR1, ACAA2, NORAD, ADI1, SIRAL2, PPP1CA, ARRB1, SLC26A1, EMILIN2, RAPH1, SLC25A16, TEAD4, LOC401068, ZBED1, ST14, NFU1, RAD52,
NDUFA9, DGAT1, SAP130, PRCP, VWCE, CALCOCO2, WASH2P, RAE1, CD14, SLC36A1, UBE2C, IGHMBP2, ZNF552, NFAT5, RPUSD4, MRPS9, ZNF444, LSS, DDX10, TJP1, CHKA, FRY, HMBS, RASL11B, IBA57,
SPNS1, PLPP1, PELI1, TLCD2, ITGA9, MRPS16, IARS2, LBX2-AS1, CDKN1B, PWWP2A, UCKL1-AS1, TPCN2, RPP38-DT, C1orf220, MED9, RNF26, APOC1, NCOA6, LAMC1, CENPO, CCNJ, SCAND1, MZT2A, SYNE4, DCUN1D5,
IL17RB, BRME1, IDI2-AS1, SERINC3, BFSP1, MANBA, SFMBT1, TENT5A, KRAS, EPHA4, SORBS1, C1orf198, DIAPH3, LRCH1, MIR4720, SLC2A9, CEBPA, RBM14-RBM4, FBXO31, CD99P1, EPB41L1, MYO7A, TET1, PCBD1, KLHDC4,
NUDT4, GAB1, LOC100506990, FBXO44, GORASP2, SLC1A1, CDIP1, CDC25A, TTC7A, KDM6A, EFNA2, MPC2, TMEM144, CHEK1, SAMHD1, LBH, LINC01816, ATXN1L, SFXN5, SLC31A1, EMP2, EML4, D2HGDH, DHX35, TTN,
HSPD1, CACHD1, SACK1G, SCAP, TIGAR, DEF8, ITSN1, EHHADH, CLPB, INPP5A, LNX2, CSNK2A2, MYORG, STAM, LMTK3, SMYD4, MIR1182, DOLK, CCNY, YWHAH-AS1, GSTP1, RAC3, SMCR8, LEAP2, GYG2,
RAB5IF, NELFCD, SHBG, RAB6A, WDR59, SLC3A2, SELENOI, UTRN, SYCP2, TOMM34, PPP1R36, BORCS5, MIR4690, CSTF2T, EMG1, PHACTR2, PDHB, ZFPM1, THYN1, MCCC2, FLCN, ZFHX3, LOC202181, OSBPL2, SUCLG1,
EEA1, TMEM45B, MIR1304, KCNQ1OT1, ICMT-DT, HEATR3, SLC25A13, DHRSX, ABCC4, LMO7, F11R, MIR2110, GCSAM, PKP4, TGIF2-RAB5IF, STS, SEC61A2, MSX1, ITCH, PHF20, CHMP4B, PHLPP2, CRLS1, GPX3, DERA,
HSD17B14, ZDHHC24, GPD1, NNAT, ABCC2, ACAT2, LCOR, YARS2, SPTBN1, DUSP3, GTPBP6, FAM241B, B3GNT2, TLN2, FUT4, LOC100129518, HGD, ACAT1, TBKBP1, NUFIP1, KCNJ13, ADD3-AS1, ALG12, RNF141, CORO1B,
TMEM198, RAD9A, RHPN2, SNORA71B, DBNDD1, RAB30-DT, FAM174B, CHAD, DDX52, TTI1, YAP1, DPH3, DDX3X, RNF114, LYRM1, LPIN2, TSPAN13, DDX50, FLVCR1, MORC4, GSS, DPP3, HDHD3, CREBZF, HELLS,
TMT1B, CORO2A, UCHL3, ZNF511, SLC8A2, UXS1, RAB17, CDCA3, KIAA1191, SLC26A2, LAMB1, TROAP, TMPRSS6, SPOP, CTTN, LAMTOR1, PLEKHG4, LY75-CD302, SLC35A2, SLC20A2, MIR1825, ARAP1-AS2, SPRTN, ITPKC, FYRD1,
RAB11FIP2, BOLA3-DT, GPLD1

Low expression (747):
ZFAND5, LOC642236, OSCP1, TAF12, GMEB1, DRC9, C9orf85, YTHDF2, MRPL42P5, SMC5, DORIP1, SMKR1, CELF6, DTWD1, RPF1, ALMS1P1, CFP, BBX, LRRC8C, PLGRKT, PEF1, TMEM107, MARF1, NLRX1, ZNF658,
CCDC146, RNF135, KLHL28, PCDH12, ERI3, CD47, FAS, DCAKD, HMG20B, ASPHD2, SLC25A12, ZMYM6, CAPS2, DCAF10, DNASE2, SNORD118, GOLGA6L5P, PTENP1, LOC100132352, F8, ATP8B3, ELK4, TUBA8, RBM44, BCAS2,
NIN, MRPS21, ZNF132, ATP5MC2, ZNF333, TRIM69, PITPNC1, PRPF39, BCL6B, TM2D1, CCDC74A, FAM120A, ABHD17B, SNIP1, LOC646999, BCOR, DNAAF9, RUMY2, JAK2, EFCAB7, ACTA2, MIER1, BOC, DR1, LOC554249,
MOK, ZKSCAN8P1, IARS1, CCDC149, CEP78, CCZ1, FIBP, TLR6, SMIM12, SPACA9, RNASEK-C17orf49, ADHFE1, ZMYM4, HYLS1, ATR, RPRD1A, SNHG28, LOC100129033, EYA3, SLC26A4, SRSF4, POLR3GL, VPS45, GABARAP, UBQLN1,
ZNF304, VAMP2, ELK3, GLIPR1L1, KLF9, TSSK3, S100PBP, JAK3, ZNF584, LSM10, ACTRT3, PDE6D, FBXO43, CLBA1, MEAF6, FHOD3, ANKRD13C-DT, ST3GAL3, R3HDM2, MLF1, PABIR1, PRICKLE3, NMRK1, TOGARAM1, NLRC3,
TCEANC2, MINAR1, ZNF699, LYST, AP4B1, LOC100506538, MECR, LRP8, IFT74, CAPZA1, CARNMT1, KLHDC1, SLC41A1, LRRC17, OMA1, FAM167B, SMAP2, ZNF438, STAC3, PTAR1, AP4B1-AS1, TRAPPC3, ZCCHC17, SNX29, OSGEPL1,
DYRK3, TECPR2, RFX7, DNM3, PLAA, ZNF177, RXYLT1, MAP2K5, ZC3H10, MTF1, SIX1, ZNF546, MTURN, METTL3, ETV1, ZNF548, RIC8B, ZRANB2, KCTD13, GFOD1, SPRYD3, RUSF1, CLIC2, UTP11, QSOX1,
ZZZ3, LYSMD2, FGGY, C7orf25, BTBD1, HIVEP2, CTSF, SCIMP, MROH7-TTC4, ACYP1, CEP85L, PORCN, ZNF16, ZNF613, PKN3, RPAP2, HMGA1P8, SRSF11, THBS3, CAAP1, ADPRM, GDPGP1, TMTC2, KIF27, SF3A3,
GLIDR, FCHO1, LOC642441, ENTPD3, USP33, KRABD3, FAM227A, MIR497HG, RIOK3, TIMMDC1, NT5M, C9orf40, PRKACB, AGO4, UCN, MTDH, LRRIQ3, VPS13A, CACNA1A, ITGAX, TTC4, CCDC18, ETFDH, MEGF9, MAP2,
RFX5, PHF11, ST7L, LRRC37A3, RNASEK, DHRS4-AS1, IQCH, STX10, STK39, SLC35D4, NREP, ZNF559-ZNF177, OAZ2, HIVEP3, NFIB, PPP1R7, SP110, DDX60, STX8, LINC00467, TSC22D3, LTAP1, SPIDR, KATNBL1, RMI1,
MRPS15, RNF145, WDR54, ZNF410, UCP3, ZKSCAN1, FXN, DMXL2, SOS2, PHC2, ABCC1, UBE2E3, ODF2L, CCDC191, NME3, ZNF713, ALCAM, CHD3, LOC100507564, SYF2, INTS8, LOC100129104, COLQ, PHF6, CCDC112,
EMC10, DHRS4L2, BICRAL, POU5F1, BTN3A3, WNT2B, KATNAL2, CFAP53, TRIM45, PTGER4, FBXL20, FGF7P3, PGM5P2, TIMP1, GTF2B, CCDC71L, BNIP3L, NAA38, SAMD9L, ZNF559, SLC25A27, MTERF3, ENTPD5, UST, DDX60L,
GUK1, LOC730257, PMAIP1, NFIC, ZNF146, RAPGEF4, UBR7, MBD2, LRRFIP1, RUNX2, DUBR, SRGAP2B, IFT27, FBXO32, BMERB1, GABPB2, ARMH4, LRRC37A4P, TAF2, CFAP96, PPM1A, TP53, TMEM39B, TBC1D32, ZNF433,
EDEM3, CHST11, DNAJB4, ITGB3BP, VAMP4, TCIRG1, DHX58, NOXRED1, COL9A2, SRGAP2, PRR29, WDR3, DNTTIP2, SNAPC1, LOC100128288, HLA-DMB, HMGXB4, GARIN5A, TRIM27, DDHD1, GLTP, RABEP1, ARL6IP4, LY6K, ANKRD44,
MCUB, RPRD2, MACIR, BACC1, TCTN1, CEP97, PHF23, IFT43, SS18, CDK13, GBE1, TRIQK, SSBP2, GOLM2, PEX11B, SPNS2, ZNRF2, ZNF396, LITATS1, SLC5A2, NEMF, STING1, PIERCE2, TTLL7, CIB2,
WASHC5, GOLGA2P7, MIR3911, C9orf72, ZNF397, RPPH1, CCDC7, TMEM59, LOC100131564, SMARCA2, SH3BGR, STXBP1, SNORD21, BRD10, ZNF644, ARMC9, MED18, MAP3K5, PRIMPOL, EIF3I, NDUFS5, CSNK1G1, CEP89, TMEM121, SP140L,
PARP8, UBE2W, HK1, LMLN, TMEM232, MAN1A2, ZNF766, WDR47, GRHPR, CRYBG3, MTX3, FBXL13, APBA1, GNAI3, KTN1, RFXANK, AHI1, EIF1, STRADA, ZRANB2-AS1, PSMB8-AS1, DMTF1, IFT38, FCMR, ZNF839,
PRKCE, ELP2, ZNF251, IMMP2L, SLC30A7, TBC1D3, CAMTA2, IFT81, ZNF407, CDK17, KIAA0753, PCGF5, MIA3, CCDC30, OSBPL5, TMA16, UTP23, LAMTOR5, ZNF561, IKBKB, LINC00997, CFAP206, SPOCK1, PSMA5, GKAP1,
ZBTB7A, ATG4C, GPBP1L1, DPH5, FBXL4, KLF10, RHOBTB1, MATN1, MIS12, ZNF337, QTMAN, THAP7-AS1, C2orf81, FRYL, MPV17, EPG5, NIPAL3, LOC100507316, SOX12, JPH4, PHF21A, SCLT1, HYPK, SKIL, DRP2,
ALMS1, RALGDS, HMGN4, LURAP1L, ZNF350, SNORA72, SNRNP40, SNORD18B, FZD1, PRKAR2B, ACAD10, VCF2, KCNK7, LOC100507156, TOMM7, SLC39A6, DNAH5, CA9, BTBD8, CCP110, MAST1, JAK1, ICE2, ABCD1, TMX3,
SECISBP2, RABL2B, ZHX2, DENND4A, PEX2, FAM161B, STAMBPL1, USP1, JUNB, SPG21, AGAP2, KHDRBS1, HVCN1, IPPK, ATOSA, CDC42SE1, ZNF483, DDR2, LOC100506804, BOLA2, REM2, RFX3, TXLNA, SDCCAG8, MAX,
IPO13, CYB561D1, TAP1, PRPS1, LOC642423, LCA5L, FHAD1, TMEM44-AS1, DUSP10, FAM120AOS, UHMK1, KLF7, CHSY1, SLCO3A1, EML5, SYNC, MOB3A, NOL8, ZNF561-AS1, PPP2R5C, JAZF1, TEX9, NCDN, OSTF1, KDSR,
GOLPH3L, MAF1, C1orf21, ETV6, NFIX, ATXN2, PPP1R8, PPP1R18, ARMH1, IFT57, C8orf33, ZNF543, KYAT3, LIAT1, MSN, CTBS, NSMCE1, SMAD2, GSEC, CFAP418, TRIM46, YARS1, LOC100506459, ZNHIT6, LOC440300,
UBTF, SLC35E4, DNAL4, PTPN9, CTDNEP1, ISCA1, JMY, GDPD1, VPS33B, IFT54, TRNAU1AP, LOC644762, C18orf32, TMEM67, LPCAT1, TMEM234, MEF2B, THAP10, ALG6, ARTN, FAM120C, GANC, LRRC39, LOC100129781, XRN1,
ANKRD13C, BTN3A1, PIK3C3, HEY1, NIPAL2, TCF12, CROCC, TXNDC17, NHLH1, LRRC49, ABI3BP, DHRS4, WARS1, PSIP1, SLC27A1, PARP10, MARCHF3, HSPB1, MIPEPP3, CELF5, AHCYL1, AGAP2-AS1, LINC00933, BCL10, B3GALT4,
ZNF280D, TBXAS1, FOXO6, SDC3, DOCK10, SPACDR, C11orf68, FLJ23867, ZNF623, KIF24, LOC389765, KDM4A-AS1, TANC2, APPBP2, RELA, C4A, DCST2, EEIG2, IFITM3, DAD1, PRPF38B, JKAMP, IFIT5, TRMT13, SAMD9,
SRI, IDH2, WHRN, TMOD2, RBMXL1, EFL1, NBPF8, YJU2B, TSPAN17, HECTD2, ZFAND6, SMAD9, EID1, GLT8D2, TRIM59, MORN2, POLA2, MT1X, RAC2, RHBDD1, SENP3, ATOH8, GSDMA, ZBED5-AS1, AMPD1,
CDCP2, PSMB2, MIR4800, AMY2B, IER5, LRRC74BNL, GRIP1, C4B, MRPL24, NGEF, TIMM21, RB1CC1, ELOA-AS1, ARMC10, LOC100506844, MIR3605, SAMD13, TMEM161B-DT, NHP2, FBXO15, ZSCAN26, LRGUK, LOC100506114, ZNF684, DTL,
FGF2, STXBP3, DSE, ZNF134, ERCC4, TMEM91, PAQR4, NBEA, SPIRE1, CDKN2C, VPS28, SPAG17, NUDT6, TRIB2, PHF2, KIAA0825, TRPV4, WDR19, SPG11, TMCC1-DT, STX5, DNAJC8, FEZ1, LOC100270804, ZFP69B,
CSGALNACT2, THSD4, RPL17-C18orf32, CPEB2, LGALS1, ODF2, PDK3, ZSCAN16-AS1, SLC71A1, BBS9, EFNA5, HOMEZ, TNFSF12-TNFSF13, ZBTB8A, TTLL13, DET1, LOC100506730, ZNF772, CHRNB1, ALG1L2, MBNL1, PHACTR4
